# PMC8628461-12920 2021 1134 MOESM1 ESM.xlsx-GSE84796 Human up-DEGs Up

Organism: Homo sapiens
Source: Enrichr library Rummagene signatures
Set type: gene sets mined from supplementary tables of open-access papers
Resource: https://rummagene.com/

Labelled up (1081):
TLR3, CCL3L3, SLC66A3, TIGIT, TLR2, NOTCH2, GAPT, KIR2DL3, TNFSF13, KIAA0513, DOK3, HEATR9, COL1A2, NKG7, SIGLEC6, CYRIA, GZMB, FMO3, FMNL1, GPR34, JAKMIP1, JAML, MAP4K1, PPP2R2B, AOAH,
CD74, LCP1, FST, IFIT2, EFCAB6, UCP2, CASS4, CD19, CD163, CATSPER2, PCED1B, TRAF3IP3, MIS18BP1, HHAT, SIMC1, HESX1, HCLS1, APOL6, PLB1, CBLN3, CD3D, PCLAF, WNT10A, SPEF2, SYNRG,
CLEC9A, MCTP2, KIR2DS4, PARP10, BLNK, JSRP1, CENPE, COL3A1, RIMBP3B, IL16, GGT3P, HLA-DMB, IGFN1, VAMP8, KRT86, NCR3, LRRC25, CYTH4, CENPM, RAB11FIP4, YPEL1, ZMYND15, CFH, DCAF5, LAMP3,
FANCD2, HENMT1, KCNN4, TFF3, GINS2, STYK1, USP51, HLA-DMA, ICAM4, H3C13, PARVG, EDEM1, RASAL3, F2RL2, TMEM79, CTSK, RIMBP3C, RUMY1, RTN1, TMPRSS3, HEMK1, RNASE6, SLC4A8, CAPN12, SPATA6L,
CST7, TFCP2L1, MYO1G, BATF, C1QTNF6, DOCK9, GPR160, LY9, ADAM8, CD160, DNALI1, SLX4IP, HAUS5, MERTK, LTB, FLT3, CD48, CXCL16, LIG1, ACSM1, NPHP3, VNN1, IL18, CD300LF, N4BP2L1,
SP140L, CAMK4, ALOX5, GPR174, SUSD5, KIR2DL1, GALNT6, BLK, TSPAN32, AMIGO2, ALCAM, KYNU, IL12RB1, RHEBL1, GLB1L, NAP1L3, AVIL, GTSF1, GPX8, FRZB, STARD5, GPR132, FGR, CD69, BTK,
ARMH1, MYCLP1, RUNX3, CDCA7, VAV1, RAC2, GLIS1, SYT17, KLHDC7B, SLAMF7, FCGR2A, CCL4L1, SEMA4D, MAP3K7CL, PPM1N, OLFML2B, LILRB1, SAPCD1, TMEM254, MYO1F, TMEM130, TMEM119, TRANK1, TNNC2, CTSC,
HKDC1, LRRK2, ZC3HAV1, FASLG, KIF20B, PIF1, MAFB, PTGDR, SASH3, PARP11, OMD, RGS18, CORO7, EML4, CFHR4, TNFRSF18, TCAF2, MZB1, CRTAM, CD300C, IL2RG, TGM1, STAG2, TRERF1, RNASET2,
SCRG1, KIF11, SH2D2A, NAPSA, CCL4, GZMH, STAT1, KLRK1, ZBTB32, PIM2, ATP8B2, POU2AF1, OGN, CD6, RIMBP3, LPAR2, LSP1, IGSF21, LILRA6, DQX1, ANPEP, IL12RB2, CD52, RYR3, LCP2,
APBB3, SLC9A9, RMI2, IGF1, PTAFR, SNX20, DUSP18, RHOH, MREG, ZNF385C, TGFBR2, LY75, FCGR3B, BHLHE22, SLITRK4, SSC5D, ESPNL, HLA-DRB5, DENND2D, CDKN2A, FREM1, SPNS3, ANKRD44, DDIT4, SYTL1,
SPICE1, ERI2, LILRA3, BMP6, CLEC4E, INPP5D, PTPRO, TP53INP1, PRKCB, OLFML1, MNS1, TRIM59, APOBEC3D, C1QTNF2, BRCA2, SYK, SVEP1, STXBP2, TMEM132E, ASCL2, SH3BP5, FOXP2, ARAP2, PTK6, CIRBP,
ZNF831, RASL11B, RPGRIP1, LYPD1, CD8B, TRAT1, LGI4, GALNT12, MLC1, GGTLC2, SLC25A34, ANGPT1, MLLT3, LDLRAD2, GPC6, LRTM3, EMB, STK10, NME8, BEND6, LDAH, TMEM200A, FAM111A, HLA-DQA2, S1PR4,
THEMIS, SERPINA1, GZMA, CARMIL2, ACCS, PLD4, IQCC, UBA7, SUSD2, NDC80, CGNL1, WDFY4, ACP5, TNIP3, NPFFR2, ANXA2R, PIK3R1, GBP5, ANKAR, NCK2, MCOLN2, ESR1, UNC13C, MRC1, FRAT1,
IL21R, JCHAIN, LAIR1, GMFG, ARHGAP45, PLEKHH2, SP140, FKBP11, KIR3DL2, H2AC8, REEP4, SPN, TRAF5, RGS10, SH2D1A, H2AC4, NABP1, SLAMF6, XAF1, MARVELD1, RGS1, KLRC1, TTC39B, UNC93B1, H3C14,
CLEC10A, SIGLEC11, PDXK, HNMT, FKTN, TRMT5, ALOX5AP, CEP128, CCL18, PTPN22, MS4A4E, TNFRSF9, CD3G, AMPD1, CCR7, DENND1C, CACNA2D4, KNTC1, EAF2, SLAMF8, SYNGAP1, FKBP5, PTPN6, FCRL6, CD2,
BOC, VDR, TLR8, SLFN12L, ZAP70, ARRDC2, COL4A3, EPSTI1, EXOC3L4, IGLL5, PTN, IKZF3, GCSAM, ARHGAP30, NCKAP1L, KIR3DS1, HELLS, NLRP3, ADAM28, ASPHD2, PLXNC1, TACC3, QPCT, MS4A6A, MICB,
FCGR3A, ARHGAP15, DRC2, HAVCR2, ITGAX, NLRC4, SFMBT2, ZFHX4, KIR2DS2, F13A1, NAV1, ARRDC5, IRF4, EBI3, TASL, LY75-CD302, MTFR2, ANKK1, COL4A4, TLR7, ZNF217, THEMIS2, RAB38, CEP164, VAV3,
RTL3, CCL15, ARHGDIB, CP, HLA-DRB3, DMXL2, POSTN, SEL1L3, FOLH1, KIF21B, E2F2, CEBPE, RADX, TXNDC5, CD5, TSPAN5, RLN1, PYHIN1, NPL, NELL2, ANKRD22, WDR5B, C2, STAG3, SOCS1,
H3C2, MS4A4A, AKNA, RUNX2, L1TD1, SLC60A1, IL4, P2RY13, GOLM1, APBB1IP, ZSWIM5, PPM1M, CYSLTR1, SNX10, WASHC2C, MELK, NUGGC, CERCAM, CYBA, PENK, LGALS2, AIF1, KIR2DL5B, LY86, CD7,
TAGAP, UBE2L6, ITK, PIK3R6, ART4, ARRDC3, CCDC88B, MICA, DPT, COL22A1, BFSP2, CSF2RA, LEF1, OSBPL7, LILRB2, MICAL1, CARD9, THBS3, TCF7, MNDA, CCDC190, STAT4, GHRL, LAG3, IL18RAP,
CASP8, ECM2, COLGALT2, OTULINL, ZFP36L2, CLEC12A, APBA2, CAMTA1, PRSS57, LPXN, FCRLA, P2RY12, RLN2, IFNG, RESF1, C1QC, SIRPG, PTPN7, CENPA, TMC8, HIGD1C, SMAP2, PLCB2, APOBEC3G, CCL3L1,
SCPEP1, JAK3, MORN3, BACH2, GPR18, MSH5, CD8B2, FOLR2, PLXDC2, ANO9, SKAP1, TMOD4, ZMAT1, MYB, LOX, KCNMA1, CCDC88C, DMC1, MMP9, PSTPIP2, DNAH12, CENPU, APOA1, CDYL2, FGD2,
IRF8, GGT1, MVB12A, SIGLEC24P, LRRC17, WDR54, VSX1, SLAMF1, STIM2, MN1, B3GAT1, PIWIL4, HDAC10, RIPOR2, GDPD3, CCSAP, RAB8B, ACAP1, ISLR, ADGRG5, KIR2DS1, ADCY7, HLA-DQB1, RYR1, ASPN,
CSTA, HSH2D, CD72, DOCK10, ITGA4, LAIR2, SLC9B1, TNNI2, CCDC170, GMIP, GGTLC1, LTBP2, PTPRCAP, FOLH1B, TCAF2C, DOCK8, IL7R, TMEM114, SLC16A6, ADAMDEC1, MT1X, HLA-DOB, LST1, LCK, FCRL5,
CD53, SDC1, P2RY1, MTCL3, DERL3, RASGRP1, ALKAL2, ZGLP1, SPINK1, RAB44, FLT3LG, XCL1, CCL23, KIAA0408, C1QTNF7, COTL1, SAMD9L, RTKN2, FBP1, HOGA1, FERMT3, CLNK, ZBP1, ZNF683, EDA2R,
IGFLR1, HLA-DRB1, PCNX2, SMPD3, NTM, ZNF575, C1S, SH3TC2, NCF4, FCGR2B, CD226, C5, FCGR2C, RHOBTB1, HORMAD1, PDIA2, MR1, MMP25, ACOXL, PDZRN4, GFI1, RUMY3, GFRA2, ICOS, CCL19,
CD27, APOBEC3F, HLA-DOA, AKT1S1, LAT, CD200R1, SIGLEC16, PIK3IP1, PBX4, MXRA8, BIN2, GDF10, SELL, P2RY14, KIR2DL5A, HK3, SHC4, PRKCQ, SIGLECL1, ERMN, FNDC1, SHTN1, PARP8, CXCR3, CCL5,
NPAS3, GRAP2, FOXD1, MAMDC2, GCNT1, ZBTB37, GRM1, MTURN, EOMES, UCMA, KLHL6, ZC3H12B, LRRC4C, KRT1, TXNIP, TMEM154, SNAI3, APOBEC3H, ADGRG6, PPP6R2, VAC14, DAPP1, SIRPB1, SRCIN1, RBM43,
CTSW, IKBKE, ZNF846, ARHGAP9, PLPPR4, SIDT1, WIPF1, FNBP1, CFB, PILRB, XCL2, LMO3, MT2A, NUAK2, ADORA3, ALOX15B, H3C15, PTK2B, FCN2, HAAO, GLT8D2, DOK2, SCN9A, IRAG2, GZMM,
TNFSF8, PCYOX1L, EPB41, ARHGAP4, PLA2G7, RINL, VSIG4, SHCBP1, SLCO2B1, CFAP70, TAFA2, PIK3CD, TACSTD2, FAM24A, LTC4S, CYTIP, DPEP2, RAB39B, SCUBE2, COL16A1, BTLA, TRIM46, NFATC2, COL6A6, SELPLG,
RASEF, LILRA4, SLA, TNC, DNASE1L3, SLC25A45, IL23A, BMF, ITGB2, TMSB4X, KIR2DP1, S100Z, CGAS, NUP210, PSTPIP1, NFAM1, FMOD, PDE6G, SCIMP, APCDD1, KIR3DL1, TMEM236, IL10RA, CHRDL1, TBC1D10C,
TIFAB, RNF213, CHST15, RASSF4, CCL17, EVI2B, LILRB5, ISLR2, RUMY4, C1QTNF3, CFAP92, CATSPER1, PIK3CG, PLVAP, IRAK3, OASL, STK4, DEF6, FOLR3, IL5RA, KIR2DS5, CA5B, MYO5A, NHLRC3, SFI1,
LAPTM5, SPOCK2, TMEM108, IFIH1, APOBR, PITX1, TNFRSF17, PARP4, CPNE7, BCL2L11, KLRD1, PAPLN, TTC24, NRK, GPR65, SIGLEC10, CCDC171, TMEM156, HMGN2, TLR5, SPAG4, TRIM14, PYCARD, CORO1A, CD70,
FAM117B, ENKUR, MYRIP, MAML3, CXCR4, ZNF235, TENT5C, UBD, SLA2, PTPN18, JAKMIP2, SHISAL2A, ATL1, TNFSF14, DDX31, GALNT3, ABCC3, LMNTD2, CFP, MS4A6E, HLA-DQA1, HLA-DQB2, CD247, ITGAD, THY1,
ARHGAP33, SAMD3, ARHGAP25, RAB7B, CRYBG2, CALHM6, GGACT, KIR2DL2, CARD11, MS4A1, IPCEF1, NCF1C, ITGB7, ZNF287, MDK, TRIM34, HELB, CD8A, MFAP4, MEI1, DPYD, TRPM2, IL2RB, CCL4L2, TOX,
CXCR2, CLEC4D, FCN1, IL7, AIM2, XRCC3, ARHGAP21, SAMSN1, RTP4, CD33, CD3E, SIGLEC1, UTS2B, CCL28, CLEC4A, TCEANC, ABI3BP, NCF1, LAMP5, CILP, ATP8B3, GPR171, TSC22D3, BCL11B, FANCA,
CD200R1L, HLA-DRB4, RUMY2, AKAP10, TRIM11, KY, CFAP69, TIPE2, ZFHX3, DNAH1, FIBIN, TNFSF13B, PLEKHN1, FOXN2, TNFAIP3, PNOC, PSD4, TMED8, MS4A14, KCNN3, CYTL1, TLR6, PRAM1, ANGPTL1, BANK1,
NLRC3, CCL3, CTLA4, DRD4, TFEC, F2R, UBASH3A, TYROBP, PIP4K2A, LRFN1, COL6A5, RAB27B, FCHO1, SCN2B, CXCL11, SLC27A2, SPATA18, SLFN13, GAB3, CCDC191, KIR2DS3, NCF2, CNOT6L, NFE2L3, C1QB,
CCR2, TTC14, GGT2P, HCST, KRTCAP3, KCNA4, PDCD1LG2, TBX21, LUM, CCDC180, ZNF169, SIT1, SIRPD, NAAA, EFHC1, RGS9, PDE6A, KMO, CCNG2, PTCRA, EVI2A, STAB1, FUT4, SLIT2, CCNO,
CPXM2, PVRIG, CSF1R, POLR2F, METTL27, SLC7A7, CLDN3, C1QA, KIR3DL3, ANKRD55, SRGAP2, FCRL2, RAB30, ATP10D, DOCK2, MYCL, OSBPL3, CFHR3, GZMK, CXCL10, ERP27, FCRL3, LILRA1, SUSD3, FAM24B,
IDO2, DGKA, COL5A2, KIR2DL4, ITGAL, CCR5, SLFN12, KLRB1, FBXL16, CD244, PRKACB, PABPC1L, CNTRL, ATXN7L1, COLQ, TRIM66, WASHC2A, RAB37, ATAD5, SCML4, NCF1B, LILRA2, COL14A1, MEGF6, CASP1,
SLC40A1, SPINK5, FGD3, CLDN14, DDX60, APOBEC3B, CORO2A, KIR3DP1, CXCR6, AP1S3, SFRP4, COL5A1, LAX1, CD68, SLC10A2, IGLL1, IKZF1, WAS, CD40LG, ATP2A3, PTGDR2, RANBP17, CD37, KCNIP4, IL4I1,
ERN1, SLFN11, KLRC4-KLRK1, MTMR11, FANK1, SH3TC1, CD84, CMA1, PRDM1, CXCL9, SCG5, GRAMD1C, CLEC2D, MPEG1, PTPRC, PLAC8, SLC24A1, DLEC1, MS4A7, FYB1, PLEK, KLRC4, MATK, PIK3R5, PRF1,
DHX58, TRAF1, DNASE1, SLC16A9, CD96, GGTLC3

Study: PMC8628461, GSE84796
